Organism: Homo sapiens
Source: Enrichr library Orphanet Augmented 2021
Set type: genes associated with a disease
Resource: http://www.orphadata.org/

Genes (101):
- AARS1 (alanyl-tRNA synthetase 1)
- ACACA (acetyl-CoA carboxylase alpha)
- ACSL3 (acyl-CoA synthetase long chain family member 3)
- ARL1 (ARF like GTPase 1)
- ATP2A2 (ATPase sarcoplasmic/endoplasmic reticulum Ca2+ transporting 2)
- ATXN10 (ataxin 10)
- BPNT2 (3'(2'), 5'-bisphosphate nucleotidase 2)
- BRMS1L (BRMS1 like transcriptional repressor)
- C5orf24 (chromosome 5 open reading frame 24)
- CALU (calumenin)
- CAMSAP2 (calmodulin regulated spectrin associated protein family member 2)
- CAND1 (cullin associated and neddylation dissociated 1)
- CANX (calnexin)
- CAPRIN1 (cell cycle associated protein 1)
- CCDC47 (coiled-coil domain containing 47)
- CFL2 (cofilin 2)
- CKAP5 (cytoskeleton associated protein 5)
- CLDN12 (claudin 12)
- CLTC (clathrin heavy chain)
- CNIH1 (cornichon family member 1)
- CSE1L (chromosome segregation 1 like)
- DAG1 (dystroglycan 1)
- DARS2 (aspartyl-tRNA synthetase 2, mitochondrial)
- DDX1 (DEAD-box helicase 1)
- DLAT (dihydrolipoamide S-acetyltransferase)
- DPY19L4 (dpy-19 like 4)
- DROSHA (drosha ribonuclease III)
- EMC1 (ER membrane protein complex subunit 1)
- EPRS1 (glutamyl-prolyl-tRNA synthetase 1)
- EXTL2 (exostosin like glycosyltransferase 2)
- FAF2 (Fas associated factor family member 2)
- FKTN (fukutin)
- FOXRED2 (FAD dependent oxidoreductase domain containing 2)
- FUBP3 (far upstream element binding protein 3)
- GCSH (glycine cleavage system protein H)
- GFM1 (G elongation factor mitochondrial 1)
- GNPNAT1 (glucosamine-phosphate N-acetyltransferase 1)
- GTF3C4 (general transcription factor IIIC subunit 4)
- HACD3 (3-hydroxyacyl-CoA dehydratase 3)
- HSP90B1 (heat shock protein 90 beta family member 1)
- HSPA9 (heat shock protein family A (Hsp70) member 9)
- IARS1 (isoleucyl-tRNA synthetase 1)
- IARS2 (isoleucyl-tRNA synthetase 2, mitochondrial)
- IPO5 (importin 5)
- IPO7 (importin 7)
- IPO9 (importin 9)
- JADE3 (jade family PHD finger 3)
- KCTD3 (potassium channel tetramerization domain containing 3)
- KDELR2 (KDEL endoplasmic reticulum protein retention receptor 2)
- KIFBP (kinesin family binding protein)
- LARP4 (La ribonucleoprotein 4)
- LMAN1 (lectin, mannose binding 1)
- LRPPRC (leucine rich pentatricopeptide repeat containing)
- MBTPS2 (membrane bound transcription factor peptidase, site 2)
- MORF4L2 (mortality factor 4 like 2)
- MRPL19 (mitochondrial ribosomal protein L19)
- MTFR1 (mitochondrial fission regulator 1)
- MTX2 (metaxin 2)
- OCRL (OCRL inositol polyphosphate-5-phosphatase)
- OLA1 (Obg like ATPase 1)
- PAIP1 (poly(A) binding protein interacting protein 1)
- PCYOX1 (prenylcysteine oxidase 1)
- PDHX (pyruvate dehydrogenase complex component X)
- PHKA1 (phosphorylase kinase regulatory subunit alpha 1)
- POFUT1 (protein O-fucosyltransferase 1)
- POGLUT2 (protein O-glucosyltransferase 2)
- POLR3B (RNA polymerase III subunit B)
- PRDX4 (peroxiredoxin 4)
- PRRC1 (proline rich coiled-coil 1)
- PSMD14 (proteasome 26S subunit, non-ATPase 14)
- PTPN11 (protein tyrosine phosphatase non-receptor type 11)
- QSER1 (glutamine and serine rich 1)
- RAB23 (RAB23, member RAS oncogene family)
- RASSF8 (Ras association domain family member 8)
- RBFOX2 (RNA binding fox-1 homolog 2)
- RCN1 (reticulocalbin 1)
- RDX (radixin)
- RPE (ribulose-5-phosphate-3-epimerase)
- SCD (stearoyl-CoA desaturase)
- SEC23A (SEC23 homolog A, COPII component)
- SEC63 (SEC63 protein translocation regulator)
- SELENOI (selenoprotein I)
- STT3A (STT3 oligosaccharyltransferase complex catalytic subunit A)
- TCAF1 (TRPM8 channel associated factor 1)
- TEAD1 (TEA domain transcription factor 1)
- THAP10 (THAP domain containing 10)
- TMEM237 (transmembrane protein 237)
- TNPO1 (transportin 1)
- TOMM70 (translocase of outer mitochondrial membrane 70)
- TRMT5 (tRNA methyltransferase 5)
- TRUB1 (TruB pseudouridine synthase family member 1)
- TSLIG3A (tRNA splicing ligase complex subunit 3A)
- TSR1 (TSR1 ribosome maturation factor)
- TTC8 (tetratricopeptide repeat domain 8)
- UBFD1 (ubiquitin family domain containing 1)
- USP13 (ubiquitin specific peptidase 13)
- USP14 (ubiquitin specific peptidase 14)
- XPOT (exportin for tRNA)
- YY2 (YY2 transcription factor)
- ZBED8 (zinc finger BED-type containing 8)
- ZDHHC9 (zDHHC palmitoyltransferase 9)

Set: BRESEK syndrome ORPHA:85284
